# DL-5-MTP

Organism: Homo sapiens
Source: Probes & Drugs

Targets (6):
- ALDH1A1 (aldehyde dehydrogenase 1 family member A1): biochemical pActivity 4.4
- CYP3A4 (cytochrome P450 family 3 subfamily A member 4): biochemical pActivity 4.5
- FFP: biochemical pActivity 4.05
- KDM4E (lysine demethylase 4E): biochemical pActivity 4.5
- MAPT (microtubule associated protein tau): biochemical pActivity 4.72
- TRPR: biochemical pActivity 4.51
